Organism: Danio rerio
Source: Alliance of Genome Resources disease annotations
Evidence codes: IEA electronic annotation

Associated genes (2):
- plcb1 (phospholipase C beta 1): implicated via orthology, IEA based on PLCB1 (Hsa)
- plcb1l (phospholipase C beta 1-like): implicated via orthology, IEA based on PLCB1 (Hsa)

Disease: developmental and epileptic encephalopathy 12
A developmental and epileptic encephalopathy characterized by onset of refractory seizures in the first year of life with normal to mild developmental delay before onset of seizures but developmental regression and stagnation after seizure onset that has material basis in homozygous or compound heterozygous mutation in the PLCB1 gene on chromosome 20p12.3.
Identifier: DOID:0080459
Synonyms: DEE12; early infantile epileptic encephalopathy 12; EIEE12; PLCB1-related disorder
Parent terms: is a early infantile epileptic encephalopathy; is a autosomal recessive disease; is a developmental and epileptic encephalopathy
